microRNA: rno-miR-380-3p
Species: Rattus norvegicus
Database: miRDB v6.0
Method: targets predicted by MirTarget, scored from 50 to 100; a score above 80 is most likely real

Predicted targets, score 80 to 90 (21):
Arl6ip6, Chordc1, Efcab3, Fa2h, Foxa1, Heca, Lgals8, Lmo4, Lrrc61, Nr3c1, Nudt12, Patj, Plppr5, Pnpt1, Sfrp1, Sp4, Spata1, Tacc1, Tmem260, Trappc11, Zfp655

Predicted targets, score 90 to 100 (11):
- Abcc12 (ATP binding cassette subfamily C member 12)
- Asic5 (acid sensing ion channel subunit family member 5)
- Ipo7 (importin 7)
- Kdm1b (lysine demethylase 1B)
- Lrrc59 (leucine rich repeat containing 59)
- Mdga2 (MAM domain containing glycosylphosphatidylinositol anchor 2)
- Nlrp4a (NLR family, pyrin domain containing 4A)
- Rab40b (Rab40b, member RAS oncogene family)
- Rere (arginine-glutamic acid dipeptide repeats)
- Slitrk4 (SLIT and NTRK-like family, member 4)
- Ulk2 (unc-51 like autophagy activating kinase 2)
